# ZNF732 (zinc finger protein 732)

Organism: Homo sapiens
Source: ChEA3 tissue library, hematopoietic
Content: genes co-expressed with the factor in samples of this tissue

Co-expressed genes (300):
RP11-288C17.3, ELOCP30, AL133244.1, NRADDP, AC024162.2, RP11-317B7.2, UBE2V2P2, SNRPGP1, KRT13, RP11-479O9.3, PLIN1, MRPS21P9, OR2B6, AC007563.4, DDI2, RP11-578F21.3, RP11-748L13.7, RP11-139F4.2, CCL25, CPS1, RPL7AP10, ELOCP21, FDPSP6, RP11-301G21.1, SPDYE18,
TPI1P2, AC003005.4, ESRP2, GEMIN4, GGTLC2, RP11-432M8.18, RPL23AP7, OR2B2, SMIM43, AC022819.1, TMEM184C, ZFP28, AC005730.2, RP11-769N22.2, CDPF1, JADE3, RP11-574M7.1, RP11-214K3.25, IFT70B, UBE2Q2P4Y, UBE2Q2P5Y, PALB2, ZFP37, RP11-831F12.4, OR4C4P,
RP11-78E6.1, ORC3, GUSBP6, RP4-775D17.1, ZNF649, OSTCP8, ANKEF1, FAM231C, CES3, OR5AK3P, RP11-93B21.1, DTD2, OR8L1P, RP11-432L12.1, SALL4P5, UBXN10, RBMY2YP, RFPL4AP7, CXXC4, RP11-536P16.3, RP11-440E5.1, BMS1P9, KIF16B, CNTNAP2, KCTD16,
PDIA2, RP11-454P7.1, FOXD4L5, ZNF728, PSMA3P1, EPHA6, TOP1P1, SDHDP6, RP11-35D5.4, CTC-444N24.9, TMEM63C, RP11-561N12.2, RP11-715F10.6, CTB-95D12.1, AC010141.8, RBMY1B, VN2R1P, TOP3BP1, ST6GALNAC3, NANOGP8, EFHC1, IZUMO3, CALCR, ZDHHC15, RAVER2,
HMGA1P7, CTD-2269E23.3, RP3-364H10.1, OR56A1, CNTN6, LDHBP3, ADAMTS19, UBFD1, RP11-336F14.1, PTPRQ, DOK4, RP11-766F14.2, KLHL8, RP11-302F12.2, RP11-83J16.3, MAP1B, OTOP2, RP1-273P12.1, SIRT4, NES, NMNAT3, RNF41, CFAP100, TERF1P5, ZNF299P,
CCNB1, CDY15P, CORT, ZNF72BP, ZNF770, GRID2, HNRNPLP1, CKAP2L, TPRXL, NLGN1, SERPINE3, DOCK7, RP11-71H17.1, OR10K1, RP11-289E15.1, OR5H6, LCAT, MAD2L1, PPIAP10, ATP5IF1, SLC25A3P1, RP4-700A9.1, CDC37L1, HCN3, TRAPPC3L,
SEC63P2, NOD1, ZNF654, SMARCA5, PRELID1P3, TDP2, TCEAL7, C3orf85, AC009963.3, RP4-809F4.1, FABP5P4, POLD3, RP11-359P18.8, TMEM178A, SALL4P7, IL9RP4, PFN4, TRIM6, NHLH2, DPH7, RP11-500M10.1, GALNT8, HNRNPA1P57, NKAPD1, NLRP5,
AC005682.6, SERPINB13, MYLK3, AC107982.4, ACTR8, CHEK1, DAO, ALDH1B1, KRTAP8-1, CTC-360J11.4, MT1HL1, DNTT, TTC7B, MTND2P31, SLC6A15, RP11-112N19.1, RP11-359E7.3, SETP12, TBX20, COL26A1, RP11-700P18.1, IQUB, RP4-668E10.3, THOC3, DCAF5,
TPX2, SPHAR, EEF1DP4, ECE2, RP11-415I12.2, RIF1, CH507-152C13.4, MATN3, HMGB3P17, RP11-420K14.1, RHOBTB3, PIGU, ADAMTS9, SLC30A6, NDUFS5P1, RP11-4M23.4, TXNRD1, PCDHA12, YEATS2, TBX3, SEPTIN8, NUP42, SMG8, UCN, MRPS33P2,
C11orf68, CXADR, NMUR2, DENND10, FCRL5, SOX17, RCCD1, SRSF9P1, RP11-224O19.5, SPTAN1, MTCYBP32, BMAL1, RP5-849H19.2, RP11-813P10.1, NRCAM, DIO3, OR2L13, AC019206.1, SPRY4, TUBB2B, RPS4XP5, PLSCR5, RP11-423H2.1, SETD7, INHCAP,
UBE2T, SOX10, PDZD4, CLVS2, KRT16P2, ARV1, LGR5, RP11-468N14.1, ARSLP1, NPM1, MTND2P23, ATP6V1E2, SPICE1, RUMY3, TANGO2, KIF5C, PRELID1P1, SEMA6D, CCDC77, PCDHB6, PUS7, PABPC1L2A, UEVLD, MMD2, CYCSP23,
KIF21A, RGS5, ARL6IP1P1, POMGNT2, TAS2R40, RP11-1E11.2, ZNF140, AC019178.3, MEX3A, PDK3, MYL7, ANKRD20A4P, PCDHA11, ARF4, GLRA2, CHRNA6, DAB2IP, ELAVL4, BCS1L, IGHVII-60-1, C1GALT1P2, SIGMAR1, DTL, KRT16P3, SIX5
